# DYSOSTOSIS MULTIPLEX, AIN-NAZ TYPE

Organism: Homo sapiens
Source: Rat Genome Database disease ontology annotations
Evidence codes: IAGP association of genotype and phenotype

This disease is a severe progressive skeletal dysplasia with features of a metabolic disorder. Patients exhibit marked short stature, coarse facies with broad nose and prominent lips, and a distended abdomen, and experience severe physical disability.

Genes annotated directly (1):
- LYSET (lysosomal enzyme trafficking factor): IAGP from ClinVar; IAGP from OMIM; IAGP from ClinVar PMID:25741868

Identifier: DOID:9005886
Synonyms: Ain-Naz type of dysostosis multiplex; DMAN
Parent terms: is a dysostosis; is a inherited metabolic disorder; is a Facies
